Gene set: increased cerebral lipofuscin
Species: Homo sapiens
Database: Harmonizome dataset HPO Gene-Disease Associations
Description: Lipofuscin (age pigment) is a brown-yellow, electron-dense, autofluorescent material that accumulates progressively over time in lysosomes of postmitotic cells, such as neurons and cardiac myocytes. This term pertains if there is an increase in the accumulation of lipofuscin (also known as autofluorescent lipoprotein) more than expected for the age of the patient. (Human Phenotype Ontology, HP_0011813)
Link: http://compbio.charite.de/hpoweb/showterm?id=HP:0011813
Set type: phenotype
Association: gene-phenotype associations by mapping disease genes to disease phenotypes
Measurement: association by data aggregation

Genes (9):
- CLN3 (CLN3 lysosomal/endosomal transmembrane protein, battenin)
- CLN5 (CLN5 lysosomal BMP synthase)
- CLN6 (CLN6 transmembrane ER protein)
- CLN8 (CLN8 transmembrane ER and ERGIC protein)
- CTSD (cathepsin D)
- DNAJC5 (DnaJ heat shock protein family (Hsp40) member C5)
- PPT1 (palmitoyl-protein thioesterase 1)
- PSAP (prosaposin)
- TPP1 (tripeptidyl peptidase 1)
